Organism: Arabidopsis thaliana
Source: Gene Ontology annotations
Aspect: biological process
Evidence codes: IBA biological aspect of ancestor

Genes annotated directly (1):
- AT5G35930 (AMP-dependent synthetase and ligase family protein): involved in, IBA

GO term: amino acid activation for nonribosomal peptide biosynthetic process
Activation of an amino acid for incorporation into a peptide by a nonribosomal process.
Identifier: GO:0043041
Parent terms: is a amino acid activation; part of nonribosomal peptide biosynthetic process
